Organism: Homo sapiens
Source: Harmonizome dataset GO Biological Process Annotations 2015
Set type: biological process

Genes (3163):
RBFA, RTCA, ZNF654, CRNKL1, ZNF511, ZNF554, ADNP, PRDM13, POLR2G, MRTFA, RIOX2, ZNF282, KDM1A, SMAD5, BARHL1, SIX5, NOP58, MRPL12, HDAC2, PBX1, ZNF283, RPS6, RPS20, HDAC7, ZNF460,
RPLP1, ZNF496, L3MBTL2, ZNF571, LRIF1, SIRT7, PRIM2, RUNX3, ZNF544, MED1, SNRNP27, FTO, KLF16, PNPT1, CDX4, RCOR2, ZNF526, MYBL2, ZNF257, BRMS1, ZNF550, RBM15B, ZNF181, NUDT21, SRRM2,
DDX23, NSD3, ZNF74, CMTR2, GCM1, SETX, C1D, NR0B2, LYL1, ZNF485, PPP2R1A, AHRR, ZFP36L2, NUP50, BAHD1, NKX6-1, TAF5, ZFP28, RNASE8, TSHZ2, ERI3, IMP3, SP2, SCX, ELOA3BP,
ZBTB4, ADNP2, TRMT61B, SPATA24, NUP43, RPSA, NKX3-1, TFDP2, ZNF682, THRB, HINT1, RBM25, ADAT2, DDX39A, FDXACB1, SS18L1, TARS3, ASXL1, MSX2, VOPP1, PCGF6, NBAS, TBXT, NKX2-1, RYBP,
SNRPF, NFKBIZ, TBX18, CITED1, TFCP2L1, POLR2F, PIWIL4, UTP11, MTERF2, OAS2, HOXA4, RNASE4, RBM4, TLE2, ZNF229, FOXD4, RAX, IRF4, ARID2, MYOD1, RPP30, DUS4L, SYMPK, ZNF410, PER1,
NCOA7, ZNF230, ZNF878, ZNF730, CBFA2T3, ZNF688, ALKBH5, ING3, RBPMS, TBR1, ZSCAN32, PCBP3, DEAF1, ZNF461, ZFHX2, SART1, FLII, EFTUD2, ZNF646, HDAC11, NR1H2, PELP1, HDAC10, HLTF, E2F4,
TBX10, EXOSC5, ZFX, ZPR1, ESRP2, INTS7, POU3F3, INTS1, RPS5, ZNF770, SMC1A, NUP155, NEUROD1, TRMU, HIVEP3, RPS4X, ZBTB10, CTU1, ZKSCAN7, TFAP2A, ZNF76, AFF4, HENMT1, LAS1L, INTS10,
PARP15, TP53INP2, ATF5, ONECUT1, GTF3C5, LHX2, ZNF468, TSHZ3, HOXC5, TSHZ1, BARX2, PERM1, MARS1, DMBX1, DAXX, LBX1, KRR1, PELO, ZNF883, ZNF829, MACC1, TTF2, TADA1, ZNF668, SNRPA,
RPL39, TRMT2A, NR2F2, TCEAL2, NFAT5, ELL, ZNF79, MTERF1, ZNF18, ZNF566, FLI1, ASCL4, MECOM, CRTC1, RPS19, ZNF787, RAE1, ZNF184, CALCOCO1, ARID1B, LITAF, ZNF101, AEBP1, ZNF841, LSM7,
MAML2, CNOT9, POU5F2, XRCC6, SYNCRIP, ZNF451, STAT6, SREBF2, ZNF280B, RNGTT, ATRX, ZNF479, RLIM, SMG1, NFYB, ZNF611, EXOSC2, MED13L, ATF3, HNRNPM, DDX46, POLA1, CCDC85B, BTF3, METTL15,
THG1L, ALYREF, NOTCH2, ABCE1, ZNF284, ZNF324B, RBM23, EBF2, CEBPD, CBX7, SCRT1, PTCD2, SAP30, SIRT1, NAA15, ESX1, SMAD4, DMRTC2, ZNF789, BDP1, PHOX2B, TFB2M, HOXB1, ZNF548, DDI2,
RC3H1, CCNC, ALKBH4, TBL1Y, ZNF90, CNBP, MYOCD, HDAC1, XRCC5, ZHX2, NUP214, KHDRBS3, ZNF775, SSRP1, RNASEH2C, KDM8, RPS25, ZNF630, PHF20, HOXC8, TBL3, GTF2B, ZBTB35, INTS5, ZNF236,
KLF12, CDC5L, PRAME, CARM1, NKX3-2, SMYD2, INTS2, TRERF1, DUS2, BAZ2B, JMJD1C, BTK, HELLS, TFE3, ZNF652, HNRNPH1, ZCRB1, POP1, MED30, ZNF625, RPL28, TRIM37, RNASEH2B, ZNF768, ZNF764,
PCF11, THAP7, FOXA2, ZNF316, GTF2IRD1, DCPS, ATXN1L, TEAD3, ZNF80, DCP2, ZNF493, ATOH8, FOXC1, NONO, CEBPB, NKRF, ZNF773, HOXC11, MEOX1, ZNF559, MAP3K7, TLE5, PRPF39, TAF1A, EPRS1,
AFF3, CWC22, EIF4B, NR5A1, ZNF300, ZNF8, POU2F2, SUZ12, NUP62, NR3C2, IWS1, PPIL1, ATF2, SNUPN, DCP1A, ZNF268, ZBTB17, GTF3A, CCNL2, SPOCD1, ZNF395, SAFB, SOX15, QRSL1, HNRNPUL1,
VDR, ZNF354A, SAP130, ZNF394, CDK12, LHX3, PHF3, NELFB, UPF2, ELOA2, DBP, POU3F4, BMAL1, RPL23A, RPS27A, ELK4, HIPK1, AIRE, FBL, ARHGAP35, ZNF471, ICE1, KDM2B, EXOSC8, PKNOX1,
ZNF732, SOX7, FOXO1, BRF2, ZNF200, COMMD10, EDC4, DHX35, TFAM, FOXD1, RO60, NKX2-8, LIF, SPIB, OSGEP, GLI1, NSUN2, SPDEF, BARX1, DHX57, HSF1, QARS, PSTK, RARG, TRMT44,
ELOC, FOXI2, SNRNP25, RING1, USF1, DHX37, SGF29, IARS1, NCOR1, ZNF518B, ELP3, ELP6, BHLHA9, MYT1, CRTC2, M1AP, SEC14L2, CHMP1A, ZBTB40, COMMD6, FOSB, ING5, ATXN3L, ZNF532, ASCL3,
RHOXF1, SMG7, TWNK, BMAL2, TAL2, ZNF711, INTS11, SNRNP48, FOXN2, KAT2A, ELP4, ZNF812P, MYF6, SART3, ZNF304, ZNF674, HOXD3, TRAF7, HOXD8, MEN1, YBX1, EYA4, RPS10, RPL3, FOXB2,
HNRNPA0, TFAP2B, MED16, EXOSC6, SRSF3, NPAS4, SNAI2, DPF2, ZBTB49, TSEN15, C5AR1, TEAD2, KDM4D, SP110, ETV6, TP63, PRIMPOL, MED4, LPIN2, PKN2, PKN1, TBX21, UTP14C, HMG20A, ADAR,
SERTAD1, INO80C, ATN1, GFI1, GLIS3, MSC, ZNF234, RPL6, MAML3, ZMIZ2, AGO1, SRY, PPP1R10, DQX1, INSM1, NRF1, PAF1, SCML4, WTAP, ZKSCAN4, ZNF552, ZNF766, ASF1B, SAP18, RNASEK,
NSUN4, DARS1, PHB1, SLU7, ZNF334, WDR46, ZNF221, POU4F1, LAGE3, FSTL3, SRSF11, ZNF492, PRDM4, ZNF790, HIPK2, TCERG1, FRG1, APBB1, SETD1A, HNRNPDL, ZNF341, CSTF1, MBD3, TFB1M, HDAC6,
ERF, ZNF662, ZNF335, DICER1, GATAD2A, E2F3, ESRRA, CELF3, POLR2D, TERF2IP, ZXDB, EIF4G1, ZNF343, LHX4, TUT4, LBH, STAT5B, FOXA1, BHLHE41, FOXK1, NOC2L, THOC7, ABLIM3, RPL37A, MAMLD1,
TRIP11, DMRT2, TBX4, TBL1X, MIDEAS, LHX8, EFCAB6, VGLL3, CTIF, CHD1, HOXD13, PPIG, ZFP41, HNF1B, SAP30L, THAP1, DLX5, SNRPE, NUP85, TCF25, ZNF211, SRPK2, NUP58, ZNF540, NOC4L,
DDN, YAF2, HOXC10, PABPC1L, IRF7, NR0B1, ESRRB, ZNF536, TCEANC, HEATR1, DVL1, JARID2, NR5A2, GTF2A2, ZFP69B, SAFB2, RFX4, LMCD1, GATB, ZNF182, DNAJB11, TEFM, RPL14, COPS2, ZNF710,
PHAX, SMARCD2, DEDD2, ZNF429, CCDC59, TRMT10C, ST18, PPARG, ARID5B, ZNF569, HOXB2, LSM1, RALY, SSX7, HARS1, SOX8, COL4A2, ZBED6, ERI2, PTBP3, NUP37, GSPT2, MAPK13, DMRT1, EXOSC4,
BCL9L, RNASE6, PNN, RRP7A, ILF3, ZNF501, SUDS3, JADE1, SMG9, POLR3A, PABPC3, WBP4, FOXN1, GATA3, GTPBP3, PARP1, ALX1, VGLL2, CCNT1, H2AB1, TBX19, SALL2, NFYA, GTF2E1, WDHD1,
ZNF653, NEUROG3, ZNF398, ZNF771, SRSF10, BAZ1B, ZFHX4, SUV39H1, SOX12, CBX2, ASCC2, ADARB1, ZNF560, ZNF568, ZFC3H1, FEZF2, ZBTB37, BMPR1A, TCOF1, ZIK1, ZBTB11, RPL21, CDK7, ZNF416, ENO1,
IKBKG, EZH1, SEH1L, NPM3, ZNF225, HSF5, HBP1, DUX1, ZNF93, PPA2, TLE3, SF3B6, RPS7, TRMT1L, RBM17, MCIDAS, ETS2, TBX5, HMGA1, MED12, PHF19, VPS36, IVNS1ABP, PARP14, PARS2,
ZNF585B, MESP1, AARS1, EMG1, ZNF836, LSM6, STAT2, POLR2C, HES5, GATA5, RPL19, MED10, ZNF491, THOC5, ZFP1, VARS1, ZNF280D, TFDP1, SCAF1, NSA2, NKX2-6, PHF5A, ACTL6B, SNF8, ZNF708,
ZMAT5, ZFP2, POLR2M, UBL5, SNRNP40, HSF2, SF3B5, ZNF507, SARS1, SRPK1, PML, MXI1, SRSF9, UTP18, WBP11, ZNF69, MSGN1, DACH2, VGLL1, CNOT10, MBD3L1, HOXA3, NSRP1, RBM22, EXOSC7,
ZBTB34, CCNT2, SP7, RIPPLY3, SUGP1, ZNF347, ZFP30, RREB1, ZNF579, SNRPG, FOXN4, KLF13, ZNF530, LIN54, ABT1, PTBP1, UTP15, POU2F3, NFX1, YLPM1, SRSF1, NR1H3, PITX1, GCM2, MED25,
RIOX1, ZNF699, POLR1C, GTF2IRD2B, KHDRBS1, ZNF582, SUPT6H, HNRNPA2B1, ANP32A, GTF2H5, TTLL5, ZNF549, PRKCB, TOX3, ZHX1, ZNF414, RPS14, SOX14, NGDN, NRBP1, TRDMT1, RPS16, TCF12, EAF2, BOP1,
CHD4, PAN2, PBX2, CDK9, MRTFB, DHX36, FOXG1, HAND1, CHCHD3, ZBTB7A, IKZF4, ENY2, RPL5, TRMT9B, ZNF593, ARID1A, CEBPG, SIN3A, FOXP3, ASCL1, DDX39B, ADAD1, ADAD2, OSR1, ZNF615,
PRPF3, DPPA4, ZNF846, TAF5L, IRX5, YBX3, DTX1, RBL1, FOXA3, INTS8, GMEB2, ZNF404, FOXD4L4, ZNF786, SMG5, ZNF22, NOP14, MRM2, ZNF816, PRDM8, BAZ2A, AFF2, ASCL2, ZBTB7B, HARS2,
UBE2D1, ZSCAN10, SF3B3, TERT, PABPN1, NCOA2, BTG2, RTCB, LIG3, MAPK14, NFIL3, GEMIN2, RNF2, EYA3, HAND2, ATOH7, ZBTB44, CSTF2T, MDFIC, SALL4, ZNF81, LCMT2, EWSR1, COMMD9, DIMT1,
ZNF510, NUPR1, ZNF107, SAMD4B, ATG5, SATB2, SHOX, ZNF727, PCGF1, TFAP2D, FOXO3, AKNA, SSX5, KLHL31, PPRC1, SMARCC2, HEXIM1, PREB, MYRF, EIF2AK2, BCL6, ZNF577, STAT4, USP49, GTF2A1L,
ENDOU, KDM7A, TLE1, ACIN1, METTL1, APOBEC2, DKC1, ZNF260, TCEAL1, SRRM1, MAF, ZNF660, HNRNPK, KARS1, LIN28A, CHURC1, ESR2, RNF10, METTL3, UTP3, ZNF354C, DDX20, MTPAP, PUS7, NUP160,
PHB2, ATAD2, DDX41, ZNF274, AKAP17A, DDX3X, HTATSF1, DUSP11, RPS18, PTTG1, XAB2, ZNF605, DBR1, TFIP11, DGCR8, GABPB2, KHDRBS2, APEX1, TFEC, BHLHE40, NFIA, VIPAS39, TIMELESS, MAP2K6, SPEN,
PPM1A, MED14, SUPT3H, UTP4, NRL, ISX, POU4F2, INO80E, PIWIL2, SF3B4, KLF11, SNRPB, SSX1, ZBTB42, TEAD4, MLXIP, GZF1, ZNF680, ITGB3BP, HOXD4, ZBTB38, ZNF519, PRDM9, ZNF729, TXNL4A,
ZNF665, CPSF6, TSEN54, ZNF251, SNRPB2, RBBP4, ZNF664, POLR2E, RNH1, GLI3, ZBTB47, BUD31, FOXR2, ITGB1BP1, RPS9, BZW1, ZC3H3, ZKSCAN2, ASH1L, NLK, SOX13, ARID5A, KHSRP, FOXL1, HNRNPH2,
CASZ1, RUNX2, MEOX2, MED13, ZNF317, CBX3, ZNF619, NOTCH3, BRPF1, DPF1, PPA1, ZSCAN4, ZNF736, ZBTB39, NEDD4L, MIER1, OLIG2, SSB, MEF2A, CREB3L3, ZNF772, HELT, CCN2, BCAS2, POLR3K,
TAF2, ATF7IP2, ZNF213, ZNF592, ASF1A, DHX40, PAX9, ZNF267, ZIC1, ARGFX, OTP, CDC73, ZNF2, GRHL1, DNAJC2, RBM20, TBPL1, ELF3, ZNF34, ZNF132, JAZF1, E2F5, MAD2L2, DPY30, MED19,
SIX4, DHX15, CNOT8, PIR, DHX34, ZXDC, ATF6, CDK13, FEV, SP4, VIRMA, DDX4, VPS72, PPP2R2A, COMMD3, NKAP, RPS24, RUNX1T1, ZNF799, MED8, NFYC, ZCCHC8, ARID4B, POU5F1, UTP20,
ZNF396, HOXB7, RFX1, LIN9, ASCC3, SOX21, POLR3F, PLRG1, ZNF420, THOC1, ZNF366, E2F2, ZNF483, FKBP6, SF3B2, TYW5, ZNF217, DDX24, RBM11, GAR1, TSC22D1, ZBTB22, HNRNPL, NUP42, RBM6,
ZNF746, CAMTA2, LZTS1, SMAD9, RRP1, MAPK1, BRD8, RPL3L, ADARB2, RBM26, ZBTB1, CPEB1, SETD7, NFIB, ZNF232, GARS1, ZNF443, KLF15, GEMIN5, FEN1, AAAS, KDM4B, FOXC2, ASXL2, SCAF8,
EBF4, POU3F1, NOTO, MED9, NAF1, PRDM16, HIC2, NANOG, RPL15, ZNF785, POU3F2, RP9, KDM4C, TP53BP1, MED26, MIXL1, EEF1E1, ZBTB21, NPPA, DRGX, SMNDC1, DHX29, GEMIN6, AGGF1, NEUROG2,
MXD1, BCDIN3D, RNASE2, BMPR2, CELF5, DCANP1, PAIP1, TAF1C, TAF4, HNF1A, ZBTB26, PLAGL1, KAT7, MEF2D, MAP3K9, PRPF38B, ZNF235, ZNF384, ZNF391, MPHOSPH6, TRUB1, CUX2, MED20, NELFA, RRP1B,
GRSF1, ZNF502, POP7, IMP4, ISG20, MTA1, RNASEL, OVOL2, ELF1, GTF2H1, U2AF2, TRIM24, MBTD1, CDKN2B, SOX6, ZFP90, ETV5, YY1, RNASEH2A, AEBP2, DDX47, ZNF329, ARNT, KDM5B, KDM1B,
HNRNPLL, BCL11B, VAX2, HESX1, MLX, ZNF528, ZNF154, ZCCHC12, ZNF226, ELAC2, PAXIP1, BATF3, KDM2A, LMX1A, POP5, ZNF716, SF1, HLF, HOXB6, PEG3, ZRSR2, RORC, ADAT1, UCHL5, BHLHA15,
SEPSECS, ZBTB14, RBPJL, ZNF784, TBPL2, TRIM33, ASXL3, ZSCAN21, ELOA3DP, NOTCH1, NR1D2, SUV39H2, TSEN2, THOC3, ATXN3, TARDBP, ZNF20, DROSHA, GPBP1L1, TCF24, GEMIN7, ZNF358, HOXD9, BRD9, DUS3L,
RPL35, MCTS1, UTF1, SMAD1, RPL31, MAEL, EID3, NUDT16, NEUROG1, ELP2, UTP25, TGIF1, FGFR1, ZNF165, ZFPM2, TFAP2C, ZNF692, ZNF446, FUS, SNRPA1, UPF3A, MYC, HIF1A, USF2, HR,
RPS3, TMF1, EXOSC10, NCOA5, ZNF713, TCF19, HOXA9, ATF4, RPL37, ZNF362, RPL7A, DMRT3, ELF2, WWTR1, EID2B, TXK, PATL1, TP53, SAP30BP, PDCD7, YBX2, TBX2, HOXB5, ATF7, ZNF254,
LMO2, THRA, ZNF735, ZNF169, ZNF823, HOXD11, SSX3, BRWD1, ZNF490, SP8, ZNF224, ZNF423, ERBB4, NR1D1, ZNF136, MBNL1, LEO1, TRA2A, ZNF737, SLC2A4RG, KLF5, EIF4A3, ARID4A, RCOR3, ZNF180,
CC2D1A, TPR, AR, BRD2, ENDOV, CDK5RAP1, FIGLA, RXRB, CNOT6, HCFC1, ZXDA, POM121, KAT6B, PWP1, SOX1, COMMD4, ZNF442, BHLHE22, ABRA, ZNF302, GMEB1, YBEY, MAML1, SCML2, ZBTB46,
TGIF2LY, GRHL3, TCF7, ZNF320, ZNF83, PLD6, NUP35, BPTF, PRDM2, BCOR, ALKBH1, BRD4, ZNF223, RLF, TRMT5, MEPCE, ZNF670, HOPX, RNMT, ZNF606, PBRM1, TAF1B, MARS2, TENT2, TCEAL4,
PADI4, ESS2, CREB3, ELL2, DEK, ZBTB16, PROX1, GBX2, STAT5A, FOXO4, CTBP1, MED12L, HES3, NUP210, ONECUT2, LSM8, KAT8, ZSCAN22, NCOR2, PRKN, SP9, TAF4B, HOXD10, MYOG, USP22,
NARS2, BACH2, MMS19, HSF2BP, ZNF7, NUP54, ERCC2, PPP1R8, ZNF543, TNIP2, RBM8A, PRPF40A, FOXP2, INO80D, ZZZ3, ZNF292, NRIP1, FOXE3, HOXC13, SFPQ, HSPA8, EPC1, PRKAA1, RPL36A, CHD7,
HMX2, HHEX, BUD13, SMARCA1, NOL9, ATP1B4, ANG, PIAS2, NACC1, PRPF18, ZBTB6, CDKAL1, ZNF470, MNDA, PER2, POLR2I, GEMIN4, DNTTIP1, EREG, CRY1, PAX8, EDF1, HOXA13, ZNF561, RBM39,
FAM170A, RBFOX3, SOHLH1, TSN, ZNF524, DHX16, POLR2J, C1QBP, NAT14, SCAND1, NEUROD6, HOXD1, MTREX, CSNK2A1, PPIE, GATA2, CPSF1, ZFP3, EOMES, TAF7, GTF3C2, ZFP14, PROX2, NCOA3, DEPDC1,
CPSF3, ZNF214, MORF4L2, LARS2, NCBP2, HNRNPH3, TRNP1, ZNF174, CPSF7, RAMAC, CC2D1B, NACC2, IRF6, ADIRF, SREBF1, ZNF92, RCOR1, UBC, PHF6, CIC, LPXN, SRSF4, KANK2, POU5F1B, TCF3,
ELK1, RRP36, MYNN, RPP21, MXD3, HIRA, GABPB1, EP300, ZFP36L1, ZNF19, PABPC1, SMURF2, ZNF367, RRP9, ZNF689, NCOA4, MBD1, ZBTB32, TP53INP1, ZFP64, ZNF556, RPS15A, BRF1, RSRC1, DARS2,
NEUROD2, PER3, SREK1, ZBTB8A, ZNF575, ZNF837, NOCT, EARS2, SRSF2, PCNA, ACAD8, TADA2A, ETV3, NOP2, RBM4B, TUT1, NPAS2, RPL10, EXOSC1, POLR3C, RUVBL2, PIWIL1, HOXA7, FOXK2, WDR77,
ARID3A, DNTTIP2, MAZ, FIZ1, TRIM29, RPS29, URM1, ELP1, CHD5, MAMSTR, E2F8, ZNF425, ZNF84, NR4A3, PRKAA2, MNAT1, PPIL3, ETS1, RERE, NOTCH4, MBNL2, PDX1, TMEM18, MLLT3, SERTAD2,
IRF9, POLR1G, ZNF671, ZNF676, ZNF345, ELAC1, SP3, ZSCAN16, ZC3H8, NFATC1, JUN, SMG6, CTU2, RRAGC, BYSL, TSR3, POLR2K, HELB, NSD2, BANP, FOS, EEF1D, RANBP2, RPS8, MYB,
HOXB8, NRBF2, CLASRP, MAK, NR2E1, MED23, DDX5, ZNF75D, MOCS3, ZNF696, IRF2BP1, ZNF239, YARS2, RARA, JUND, RBM38, GLIS1, KAT6A, ZNF726, MEIS1, MPHOSPH10, IFT57, ZNF618, TSNAX, HOXA6,
MLF1, MAF1, ZNF658, CNOT11, KLF8, SIRT2, BATF, ZNF26, ZNF324, ATF6B, MGA, POLR3D, TXNIP, STAT1, ZNF436, GTF2E2, DENND4A, GRHL2, SMARCA2, PRDM14, HABP4, HOXA1, ZNF558, RPS28, ZNF430,
FOXI1, CAVIN4, ZSCAN29, TEAD1, ZNF793, ZBTB9, RBM5, CHERP, LTF, EIF4A2, EIF3E, SF3A3, CRTC3, PTCD1, EID2, HES1, DHX8, BCAS3, DEDD, TCF7L2, PBX3, ACTR8, TENT4B, MLLT1, TRA2B,
CNOT2, TDG, ZNF85, RPL10A, ZSCAN5A, HDAC4, ZNF337, PIAS3, KAT5, CPSF4, SALL1, NHP2, ZEB2, HEY2, CHD9, CDK8, RPAP2, UTP6, ZNF142, ZNF614, REST, PNRC2, FUBP3, EBF1, ZNF33B,
EXOSC9, ELAVL4, SARS2, ESRP1, DHX30, VPS25, KMT2E, MYPOP, ZBTB41, IL33, DXO, E2F7, ZNF862, SLBP, COMMD2, CARS2, ZNF596, TUT7, PPARD, MED21, ZNF91, ZNF780B, TCEA2, ZNF599, PSIP1,
ID1, MTFMT, ID4, YAP1, WAC, DRAP1, ASZ1, ZNF641, POLR1E, ZNF233, NDN, TAF6L, RARS2, SF3A1, RNF4, TBP, SRSF8, CSRNP1, TWIST1, ARNT2, PPP2CA, LDB1, MYSM1, CIDEA, POLR2L,
MITF, PBX4, POU2AF1, HOXB9, ZNF567, TYW1B, TTF1, KEAP1, MNT, NMI, TFDP3, RBMX, TADA3, YY2, TAF1D, ZNF705G, PCGF2, IRF2, GLI2, NUP88, RBMS2, CDCA7, DPPA2, ASCC1, ZNF133,
MTERF4, CSRNP3, SP5, KDM4A, TLX2, MNX1, SRRT, E2F1, NFKB1, ZNF497, TAF6, PHOX2A, WDR12, NOP10, MAFB, NARS1, ZNF572, TRUB2, DHX9, HNRNPA1, RARS1, BCL11A, ZKSCAN3, HDGF, NFATC4,
ZSCAN2, SOX30, UBE2L3, HMX3, DNMT1, NOBOX, ZNF765, ZNF45, SNRNP35, TRMT10A, KDM3A, GABPA, SYF2, CREB3L1, COPS5, TDRD9, ZNF157, RPL18, ZNF205, TRIM28, NFE2L3, ID3, ATXN7, RBMY1E, ZNF827,
ZNF141, RB1, ABLIM2, POLR1A, ZNF610, ZNF208, OLIG1, ZNF484, ALX4, CNOT3, PHTF2, UPF3B, TCEA3, ZSCAN30, ATXN1, SATB1, FOXL2, RPL29, SALL3, NKX2-2, NANOS2, PARN, ERCC6, PHF21A, PABPC4,
RRN3, SMARCB1, SPI1, HDAC5, L3MBTL1, SFMBT1, POLR1B, MAGOHB, HNF4G, NOVA1, SETD1B, OLIG3, ZNF296, DHX33, SP1, RCBTB1, ZNF750, FHL2, HEY1, NELFE, TRNT1, UPF1, PPP4R2, CARF, UXT,
CTNND1, EEF1A1, SPIN1, RTRAF, ZNF613, ZBTB48, RBM27, ZNF687, IRF1, LIN28B, ZIM3, TBX22, ZFP62, ZNF500, ESRRG, WDR33, ADAT3, AGO3, ZNF821, TRIM22, FOXD4L1, POU6F2, ZBTB8B, ZNF587, NPAS3,
FTSJ1, FOXD4L5, EGR3, TDRD6, TFPT, AARS2, SMAD3, MAPK3, HOXA10, PTOV1, TCEAL5, FAM120B, CNOT4, CITED4, ESR1, PRPF4, MBNL3, ZNF620, KLF2, WT1, SIX1, RPL8, PRPF8, RELA, RPL27,
INTS4, ZNF597, POU6F1, TRRAP, ZNF441, USP39, ZNF850, IGHMBP2, CHD3, KCNIP3, ING2, ZBTB2, SOX5, MYBL1, CELF1, ZSCAN25, TAF12, ZFY, ESF1, RPL13A, MBD3L3, PHRF1, CRY2, SUPT7L, NR2C2,
ZNF273, ZKSCAN8, ZBTB45, FOXP4, BCL3, CREBBP, ECD, NUP205, APOBEC1, PRDM10, RRP8, GTF2F1, PTH, ZNF354B, ZNF138, RPF1, TBX20, RBMY1B, GSPT1, ZNF12, CCAR1, ELOB, ZNF276, ZNF417, SETD3,
LGALS3, MED24, BNC2, ATM, TLE4, PRIM1, PRMT5, SERPINE1, MED7, TFAP4, HNRNPF, MAFK, RPS27, HNRNPU, SBDS, EXO1, ZNF440, MSL3, RNASE1, KDM5A, AJUBA, WDR55, MYF5, IRAK1BP1, ZNF514,
FOXR1, PRPF31, ZNF761, HES7, COMMD8, SNAPC3, ZFP42, ZNF709, MAPK11, MLLT10, L3MBTL4, YY1AP1, HSD17B10, MOV10, TFCP2, FOXB1, CREB3L4, MYT1L, POLR3GL, SS18, ZNF585A, UTP23, SSBP3, GTF3C6, ACTL6A,
SND1, MAGEA1, PAX5, RBM10, IRF3, SNIP1, POP4, PCGF3, RPL38, MKX, ZNF331, FOXF1, LCOR, KLF17, SOX4, ATG16L1, ZNF774, RIPPLY1, DALRD3, ZNF280A, TRMT11, CARS1, TXLNG, ZNF518A, PPWD1,
VSX2, NFKB2, RASL11A, ZNF189, ZNF43, ZNF628, RTF1, ZNF527, POLR1D, ADRM1, ZNF488, PUSL1, PAX2, PURB, DPF3, IKZF5, NUP98, HMBOX1, REXO2, ZNF311, PAPOLG, SNAPC2, ZSCAN23, KMT2C, USB1,
ZBTB18, ZNF397, ERN1, FOXJ1, WDR83, ZNF791, FUBP1, TSC22D4, NRIP2, ZNF117, TYW3, ZNF541, SKIL, SPZ1, ZNF285, INTS9, MSX1, IARS2, ETF1, ZNF749, ZSCAN1, ZNF419, KMT2A, PLAGL2, ELOF1,
RPL35A, ZNF763, PLAG1, ZNF35, RBL2, RPUSD3, MYCBP, RPS12, XBP1, FTSJ3, MEF2C, ZNF546, ZFHX3, DDX6, CMTR1, NKX2-3, ZNF616, PCBD1, FOXJ3, TADA2B, SOX9, PPP1R1B, NUFIP1, MLH1, LMO4,
FEZF1, RFX2, TAF9B, RPL9, CHD6, AKIRIN2, ZNF800, ZNF586, AHR, HNRNPD, AIMP1, SRF, MRM1, TOPORS, INTS3, NIFK, ZNF253, SUGP2, ZNF655, CTNNBL1, STAT3, SOX2, TBX6, ZNF486, ZSCAN20,
LARS1, ZNF454, ARID3B, ZSCAN18, ALKBH8, NR3C1, KLF3, USP9X, EPAS1, NCOA1, EIF4A1, RNASET2, HMGN5, KMT5A, ZNF277, URI1, RSF1, SCAI, GTF3C4, THAP11, BARHL2, FOXE1, FCF1, NFRKB, CELF2,
ZNF649, ZNF383, ZNF792, TAF13, LMO3, GLIS2, THOC6, PRR13, PRORP, QTRT2, SOX18, NAB2, NKX2-5, APOBEC4, EXOSC3, VAX1, ATXN7L3, ZFP69, WASL, HDGFL2, PTF1A, TRMT61A, TP53RK, SCMH1, SUPT4H1,
HELZ2, SKIC8, WWC1, U2AF1L4, RPS23, ZFP82, ZBTB3, EBF3, TBX15, TBX1, NFKBIB, SLC25A33, EGR1, RCL1, RBFOX1, FOXD4L3, ZNF98, SMAD6, SUPV3L1, PAX7, GBX1, RFC1, UBB, SNAPC1, PRPF38A,
FARSB, SMARCA4, DYNLL1, PRPF40B, SOX17, TRMT1, SRSF6, PUS7L, LOXL2, COMMD5, ZNF195, CLP1, GATA1, CSDE1, SNAPC4, NFIC, TCF15, MAFG, LSM3, KCTD1, ZNF286A, CTCFL, TENM1, SLTM, ZNF44,
HIP1, NOLC1, ATOH1, CBX4, SCRT2, SP100, SNRNP200, GTF2F2, DCAF1, NR2F6, TAF8, GTF2H4, TAF11, KLF10, BRD3, SIN3B, DCAF13, ZNF777, ZNF624, ZNF415, BCLAF1, PPARGC1A, PAX6, DIS3L2, EYA2,
WDR5, BUD23, DDX54, ZBTB33, ZNF565, PITX2, MXD4, ZNF462, DIS3, NOL11, SKI, ZBTB12, HES4, GTF2H3, RPUSD2, PAX4, FOXD4L6, AGO4, ZNF155, BAZ1A, ZNF648, SAMTOR, TRIP6, COMMD1, PAXBP1,
KLF1, MAFF, PAPOLB, ZKSCAN1, GTF2I, ZNF215, CXXC1, KLF4, TCF20, REL, ZNF114, ZNF444, MBD3L4, E4F1, ZNF248, ARHGAP22, HOXB13, ZSCAN31, LEF1, EGR4, ZNF134, HINFP, NFIX, HACE1, MED6,
CIRSR, NHLH1, RNF111, NR1I2, ELK3, RPL22, ZNF319, RUVBL1, KDM3B, CHD2, CHTOP, DTD1, FERD3L, ZNF175, TRMT6, ZNF627, LRPPRC, AZGP1, NUP188, RXRG, SNAI3, NR4A1, LSM2, KDM4E, HDAC8,
TRIP4, ZNF281, LIG1, ZNF124, LARP6, PSPC1, JMJD6, ELL3, ZNF865, BHLHE23, ZNF17, ZNF701, SNRPC, SCAF11, SCYL1, HOXC4, ZNF433, HIF1AN, TRAPPC2, PHF1, ZFAT, HOXB4, RPF2, MEIS2, SIX3,
FOXI3, CWC27, PYM1, MAFA, NR2C2AP, ZNF703, ZNF621, RBM3, TRIT1, BBX, TPRKB, ZNF112, ZNF677, CAVIN1, RPS15, PPP1R13L, BCORL1, ZNF607, ZNF667, KMT2B, TCP10L, DMRTB1, METTL16, HNRNPA3, EHF,
NFE2, CEBPE, DRG1, HSF4, GFI1B, ATG16L2, PTPN14, CTBP2, PRMT7, DHX32, TCF7L1, EDC3, TARS2, ZMIZ1, CREBL2, ZNF584, CEBPZ, GATAD2B, MAGOH, NFXL1, RB1CC1, ZNF469, RBFOX2, RFX5, XRN1,
POU2F1, ZNF781, HNRNPC, FASLG, DPRX, MYBBP1A, MED17, WDR4, MIER3, DHX38, LUC7L3, NACA, FHIT, ATG7, ZNF683, PHF8, ZNF780A, APOBEC3F, AICDA, ZNF148, RPL34, ZNF467, SREK1IP1, RPL11, ETV2,
BNC1, PES1, SLC30A9, RGS12, CWC15, HOXD12, CNOT12, WDR36, DDX1, KLF6, VEZF1, MED22, RBPJ, NKX6-3, GCFC2, ATF7IP, ERI1, TGFB1I1, ZNF778, DUXA, ZIC3, RBMY1A1, ZNF135, PQBP1, ZNF679,
ZNF718, ZFP57, CELF4, HES2, KANK1, NUP93, DDX51, LARP7, ZNF318, LHX1, ZNF844, PAPOLA, ZNF326, ZNF600, TOX2, ZNF583, CDC40, CCNK, MOV10L1, SRFBP1, ZNF513, SNAPC5, MYEF2, EMSY, PHF10,
EID1, INTS6, SMYD1, FRYL, TP73, ZNF333, TRMT13, POLR1F, MED28, TEF, APOBEC3G, RPP25, SMARCC1, E2F6, ZHX3, IFI16, TXN, FOXH1, APP, EAF1, ELF5, CSNK2A2, MPHOSPH8, BICD1, TFEB,
MECP2, RPS2, CDYL, SBNO2, LCORL, GPATCH1, ZNF23, ZNF875, ZNF860, ZNF197, NR4A2, PRDM1, ELOA, RARB, FLNA, RPS11, ZNF219, ZNF684, PCBP1, PHF12, ONECUT3, CSTF3, TAF9, METTL2B, MED15,
LIMD1, PUF60, TGIF2LX, ERG, ZNF623, TDRKH, CACTIN, HEXIM2, ZNF250, POU1F1, KMT2D, ZNF48, DUX4L4, TRMT2B, RPLP0, COMMD7, ARX, HDAC9, CNOT6L, ZKSCAN5, TBX3, SON, DNA2, ZMYM2, ZNF564,
ZNF776, ZIM2, RPL30, SIM1, ZRANB2, DCP1B, MRPL44, PRPF19, PRDM15, YARS1, ERN2, TRPS1, LSM4, CBX8, ZBTB43, OVOL1, PSMC5, DR1, DTD2, CCAR2, CEBPA, CCNH, ZNF578, TARS1, ZNF638,
SRSF5, PHF11, CTDP1, BIRC5, NFE4, THRSP, TRPT1, ZNF512B, SP6, ALX3, HDAC3, AGO2, SIM2, ZNF32, PTGER3, ZNF432, SKOR1, ZNF418, TSEN34, HOXA5, POLR2A, RPL41, POLR2B, NUP107, LIG4,
ZNF256, VARS2, ZNF562, ZNF534, AHCYL1, IKZF3, ZNF891, ZNF75A, CIPC, CASP8AP2, RPL32, ZNF574, CBX6, RBBP5, SMAD2, SMAD7, BRDT, APLP1, DAPK3, METTL2A, NHLH2, COPRS, NUP133, UTP14A, FOSL2,
TRIM27, ZNF77, CAND2, HIC1, POLRMT, PHF2, HIVEP2, CAMTA1, RELB, RBMS1, CPSF2, HNF4A, EZH2, RNASE7, UNCX, ZNF644, ZNF263, NFATC3, TAF1, ZNF431, KIN, ZNF581, MCRS1, CGGBP1, CENPU,
RNPS1, TRIP13, NSUN5, SNU13, DIDO1, HIPK3, ARID3C, UIMC1, SFSWAP, KMT5C, ZNF626, RORA, ZNF480, SNRPD3, ZNF286B, NR1I3, WDR74, DIS3L, RBBP7, LIN52, CASC3, NPAT, PAX3, ZNF517, SNRNP70,
MBD2, SLIRP, ZSCAN26, LHX5, ZNF24, MED18, ZSCAN5B, DDIT3, MORF4L1, MEAF6, SOX3, CUX1, METTL14, ZNF322, ZNF99, ZNF212, SARNP, RPL26L1, MTO1, ZNF697, DNAJC8, RPL7, CCND1, USP16, SUPT5H,
ICE2, SOX10, RPRD1B, CIART, ZNF275, ZGLP1, ASH2L, ZNF16, ATF1, GSX2, TYW2, PRDM12, TAF3, PDCD11, ZNF25, RPAP1, WARS2, PURA, PUS10, LSM11, ZBTB25, CHEK2, EED, POLR3B, ID2,
CCNL1, ZNF70, CTNNB1, PDE12, SETDB1, CTNND2, ZNF570, PPP5C, GATA4, INTS12, ZNF551, ZBTB5, SMARCD3, DDX17, ZNF714, ZFP92, TAF10, OVOL3, NCBP1, VSX1, NEUROD4, ZNF813, ZNF382, POLR3G, ACTR5,
NOL3, ZNF71, CHD8, XRN2, HOXC6, PPARGC1B, WDR3, THRAP3, CLOCK, UBA52, CRX, FARSA, QTRT1, ATMIN, ZNF350, RPL36, ZNF385A, HOXB3, RPL27A, ZNF512, ARL6IP4, HOXA2, TARBP2, ZFP36, POLR3H,
TCF4, SNRPD1, YEATS4, WTIP, PRP4K, L3MBTL3, ZNF672, SKOR2, ZNF845, ZNF547, HMG20B, U2SURP, EIF4E, KLF9, ZNF563, CTCF, BSX, LRRFIP1, ZMYND15, DDX56, ZNF140, SRCAP, MESP2, BACH1, RFXANK,
FOXJ2, ZNF287, SF3A2, PPARA, ZNF516, HLX, WARS1, RPP40, MED31, NELFCD, GTF2IRD2, SF3B1, SRA1, NSD1, NR2E3, UBP1, PA2G4, ZNF407, RPP38, ETV1, ELF4, TCEA1, ZNF37A, CLNS1A, ARRB2,
NCOA6, BRD7, TAF1L, ZNF805, NFE2L1, RPL18A, SRSF7, ZFPM1, RXRA, SUPT16H, PCGF5, NPAS1, ZNF14, TCEAL8, RAX2, RNPC3, ZNF266, CSDC2, NR1H4, ZNF426, LBX2, ZNF573, A1CF, ARRB1, ZNF33A,
ZNF707, ZNF227, IKZF1, JDP2, ZNF879, TAL1, PHTF1, ETV4, SAP25, IL16, TDRD1, RPS4Y1, CNOT1, MED27, HOXC12, RFX6, ZNF529, KMT5B, SOX11, ZNF782, DUS1L, FOXS1, CIITA, HMX1, CREB3L2,
ZNF740, RFX3, AIMP2, ZNF160, BRMS1L, ZNF669, EYA1, FOSL1, LSM5, MTF1, RBM28, ZNF264, UBTF, HEYL, SMARCA5, EPC2, IRF2BP2, TCF21, EDRF1, NFATC2, ETV7, HOXA11, SETD2, CREBZF, FARS2,
MTERF3, NAB1, DMTF1, CREB1, HMGA2, RPUSD4, TYW1, ZBTB24, RPS21, SNW1, ZBTB20, ZNF594, POLR2H, SNRPD2, ZNF808, PRPF6, NOL6, FOXD3, MRGBP, ZNF408, RPL12, RPUSD1, LSM10, NUP153, MLXIPL,
PIAS1, BATF2, GSX1, TBL1XR1, MRM3, HIF3A, ZFP37, KAT2B, HIVEP1, PTMA, ZNF705A, ARGLU1, PAWR, PPIH, CIDEC, ZNF521, GATC, TARBP1, TFAP2E, RNF14, HNRNPR, SERTAD3, TCEAL3, UHRF1, MAX,
TSLIG1, PUS1, ELP5, AQR, TWIST2, ZMYND11, RPL4, SUB1, ZNF700, RNASEH1, ERBB2, ZNF681, KDM5C, ZNF121, ZEB1, GPBP1, ZNF438, ZNF675, UBE2D3, FOXM1, ZNF28, RPS17, MIER2, ERCC3, ZNF576,
CELF6, ZNF10, PNRC1, SETSIP, QKI, RUNX1, PITX3, YTHDC2, GTF3C1, RNASE3, FOXD2, ZNF30, NR2C1, HOMEZ, NR6A1, CRCP, PRKRA, NR2F1, RFX8, RBMY1D, ZNF449, SMG8, PRMT6, DDX21, ZNF639,
TCFL5, CREB5, RPL13, RPL24, THOC2, MAPK12, ZNF557, HOXC9, PAN3, TSR2, DVL2, INO80B, CSTF2, EGR2, ZNF280C, CBFB, HNRNPA1L2, ZNF202, CREM, GTF3C3, PPP1R9B, RPL26, LPIN1, ZNF506, DMAP1,
PATZ1, IRX3, MED29, PUS3, ZNF222, ILF2, ZGPAT, ZNF473, CITED2, TET1, ZNF57, TSPYL2, HES6, ATXN2, ZNF705D, FOXQ1, RPS13, LMX1B, MZF1, ZNF580, USP21, IRF8, OSGEPL1, ZNF555, IKZF2,
PDPK1, CD2BP2, POLR1H, KLF7, SNRPN, SSU72, PCBP2, TCEANC2, ZIC2, GTF2A1, ZNF143, MYCBP2, MED11, CDX2, ZNF3, TDRD12, LHX6, ZNF445, RPS3A, TRIB3, NOP56, PGR, ZNF41, DMRTA1, SRRM4,
ZNF439, NOL8, FOXN3, PIAS4, IRF5, CREBRF, ZNF100, PRDM6, CHAF1B, CNOT7, ZSCAN9, CDCA7L, FIP1L1, SPIC, ZNF721, METTL25B, SCML1, PAX1, TCEAL7, VGLL4, NFE2L2, CTR9, GATA6, ZNF629, JUNB,
ZNF503, FOXF2, FOXP1, PRDM5, TGS1, CSRNP2, INSM2, ETV3L, BIRC2, RPL23, RPLP2, TRIM71, ZNF835

Gene list: rna metabolic process
The cellular chemical reactions and pathways involving RNA, ribonucleic acid, one of the two main type of nucleic acid, consisting of a long, unbranched macromolecule formed from ribonucleotides joined in 3',5'-phosphodiester linkage. (Gene Ontology, GO_0016070)
Link: http://amigo.geneontology.org/amigo/term/GO:0016070
